Organism: Homo sapiens
Source: GTRD 20.06
Method: at least one ChIP-seq meta-cluster of the factor in the promoter, -1000 to +100 bp from the transcription start site

Bound genes (272):
RBBP8NL, NGLY1, MIR5188, MTRF1L, PCF11, UBC, ARHGEF2, DCTN1, BMP1, ENSG00000261759, MAGT1, PTK2, HOOK2, SP110, STAG3L4, LINC02579, FKTN-AS1, DDX39B-AS1, OXR1, CDK8, NCK2, PAXBP1, LCLAT1, UQCRC2, NCAPD2,
SSBP1, TSLIG3B, BLOC1S4, ZNF256, ZNF567, LINC01844, DAW1, LINC01354, PRR15, AC084211.1, ALG11, AP001432.1, LOC105369885, TASOR2, GRHL2-DT, POM121, ENSG00000227036, PMS2P4, NDUFA12, SPRR5, NECTIN4, TNPO2, LOC100131496, RECQL5, IGF2BP2-AS1,
ZFAND5, TSR2, TIPARP, POLA1, LINC01607, PPP1R15A, DOCK9, WEE2-AS1, AC078929.1, SLC9A2, AL451042.1, ENTPD6, PROSER1, IL15, CCDC102B, DHH-AS1, ATP6V1A, CFAP97, AIMP2, PLEKHB2, ARAP2, RND3, CLHC1, DDX39B, PYURF,
ATP7B, YJU2, GNAI1, SLC1A4, WDR11, METTL3, STRN4, PSME2P3, CEACAM19, SKIC3, ENSG00000223813, RPL23A, SPHK1, CCDC107, TIGD2, ARSK, ISG15, ENSG00000280247, TCF7, OPA3, HEY1, PMS2, ENSG00000196741, AREL1, ENSG00000175170,
OSGEP, PRKAG2, RBPJ, FOXP4, ELP4, TNRC18, ENSG00000272273, RAP2B, NOP53, ENSG00000183514, ADNP, ISYNA1, ENSG00000219993, RASIP1, RARA, ENY2, HES4, ENSG00000225975, DLL4, LINC02028, VPS53, ALDH3B2, ZNF274, EPAS1, SLC50A1,
IFT88, APOLTP, ENSG00000266184, RPS27A, ZGPAT, GGPS1, ENSG00000251161, VARS2, ZNF41, UBQLN1, AL355994.3, SEC31A, TSPAN1, MYH9, RPPH1, NUDCD1, COG7, TMX3, LOC105372710, MBP, TIAM1-AS1, TMEM109, SNORD42B, IMMP1L, RPL14P6,
SFTA1P, CDK6-AS1, GSTA4, PLEKHG2, TIAM1, FAP, OXSM, AC016383.1, DHX33, ARFRP1, DORIP1, KRT14, EGFR, ENSG00000260104, POLR1F, AC010201.1, ENSG00000270316, ERVK3-1, FKTN, MIR4425, AC078828.1, URGCP, HM13, AEBP2, NCS1,
ENSG00000253821, ZNF155, ERI1, SNX25, GRHL2, SNORD101, ANKRD18B, DARS1, LINC02098, PANK1-AS1, ENSG00000236751, ENSG00000223485, SLC39A13, CDK6, GTF3C3, GTPBP3, RNY4, OLMALINC, ENSG00000255311, FCF1, HRH1, MFAP2, EIF3F, SAP30BP, NACA,
FLOT1, TRIM5, ADHFE1, KRT17, PARP2, PARGP1, APEX1, ENSG00000248121, HLTF-AS1, POLG, ENSG00000283525, FLG-AS1, ARID4B, PPIH, PLAU, FADS1, ENSG00000236200, TTC28-AS1, ENSG00000257531, DCC, SH3TC1, BORCS7, TAF3, HES1, WDR74,
HERC3, HAS3, ENSG00000262099, ENSG00000267325, NAA40, ZNF19, ENSG00000239911, CYP3A5, ENSG00000260443, TIMM23, ENSG00000223653, RNU2-2, SPTLC2, Y_RNA, POLG-DT, ENSG00000270577, EPCIP-AS1, SUSD1, CNOT12, MGRN1, BCL10, DBR1, NHLRC3, ANO8, RPS12,
LOC105370047, INTU, THAP9-AS1, ANAPC7, CCN2, PANK1, H2BC26, ADGRL2, DCPS, DERA, ELMOD1, ZC3H15, SHANK2, ANO2, SF3B2, GNAI2, DNASE1L3, GTF2H4, RNF168, SPRY4, NAPG, H2AC25

Factor: CSHL1 (chorionic somatomammotropin hormone like 1)
